# Rasgrp1

Organism: Mus musculus
Source: miEAA, miRTarBase mature

microRNAs (10):
mmu-miR-9-5p mmu-miR-292a-5p mmu-miR-34b-5p mmu-miR-290a-5p mmu-miR-741-3p mmu-miR-141-3p mmu-miR-200a-3p mmu-miR-3087-3p mmu-miR-297a-5p mmu-miR-19b-3p
